trophectodermal cell proliferation
Homo sapiens, Gene Ontology annotations

The proliferation of cells in the trophectoderm.

Identifier: GO:0001834
Synonyms: trophectoderm cell proliferation
Parent terms: is a cell population proliferation; part of blastocyst growth
Aspect: biological process
Evidence codes: IDA direct assay; IEA electronic annotation; ISS sequence or structural similarity

Genes annotated directly (2):
- ACVR1C (activin A receptor type 1C): acts upstream of or within, IDA PMID:15150278
- ZPR1 (ZPR1 zinc finger): involved in, ISS; IEA
